# spherical high-density lipoprotein particle

Organism: Canis lupus familiaris
Source: Gene Ontology annotations
Aspect: cellular component
Evidence codes: IBA biological aspect of ancestor; IEA electronic annotation; ISS sequence or structural similarity

A mature high-density lipoprotein (HDL) particle, converted from discoidal HDL particles following the esterification of cholesterol in the particle by phosphatidylcholine-sterol O-acyltransferase (lecithin cholesterol acyltransferase; LCAT).

Genes annotated directly (7):
- APOA1 (apolipoprotein A1): part of, IEA
- APOA2 (apolipoprotein A2): part of, IBA; IEA
- APOC2 (apolipoprotein C2): part of, IBA; IEA
- APOC3 (apolipoprotein C3): part of, IEA; IBA
- APOM (apolipoprotein M): part of, IEA
- CLU (clusterin): part of, IEA; ISS
- PON1 (paraoxonase 1): part of, IEA

Identifier: GO:0034366
Synonyms: mature HDL; mature high-density lipoprotein particle; spherical HDL
Parent terms: is a high-density lipoprotein particle
